Organism: Mus musculus
Source: Mouse Genome Informatics, Mammalian Phenotype annotations of single-gene genotypes

Genes whose perturbation gives this phenotype (11):
- Flt1 (FMS-like tyrosine kinase 1): Flt1<tm1Jrt>/Flt1<tm1Jrt> PMID:10357944
- Gfi1b (growth factor independent 1B): Gfi1b<tm1Sho>/Gfi1b<tm1Sho> PMID:11825872
- Klf1 (Kruppel-like transcription factor 1 (erythroid)): Klf1<tm1Sho>/Klf1<tm1Sho> PMID:7753195
- Ddrgk1 (DDRGK domain containing 1): Ddrgk1<tm1b(EUCOMM)Hmgu>/Ddrgk1<tm1b(EUCOMM)Hmgu> PMID:26544067
- Ebp (EBP cholestenol delta-isomerase): Ebp<Td-ho>/Y PMID:10987663
- Fosl1 (fos-like antigen 1): Fosl1<tm1Wag>/Fosl1<tm1Wag> PMID:11044407
- Tmod1 (tropomodulin 1): Tmod1<tm1Sung>/Tmod1<tm1Sung> PMID:12543641
- Rnh1 (ribonuclease/angiogenin inhibitor 1): Rnh1<tm1Rall>/Rnh1<tm1Rall> PMID:29408805
- Tfrc (transferrin receptor): Tfrc<tm1Nca>/Tfrc<tm1Nca> PMID:10192390
- Epor (erythropoietin receptor): Epor<tm1Cos>/Epor<tm1Cos> PMID:8566749
- F3 (coagulation factor III, tissue factor): F3<tm1Jld>/F3<tm1Jld> PMID:8692802; F3<tm1Fct>/F3<tm1Fct> PMID:24879059

Further genes annotated to more specific terms (25):
Zfpm1, Rcor1, Adar, Jak2, Irf2bp2, Ldb1, Fen1, Alas2, Etv2, Gata1, Cdx4, Socs3, Tal1, Med24, Brd1, Tgfb1, Myb, Elp1, Rpl38, Zfp36l1, Arid3a, Myc, Cdx1, Erg, Pofut2

Phenotype: abnormal embryonic erythrocyte morphology
any structural anomaly of the embryonic blood cells that carry oxygen; embryonic erythrocytes arise from yolk sac blood islands and express different types of hemoglobins (beta-H1, gamma-1 and zeta) than adult erythrocytes, and can enucleate in circulation
Identifier: MP:0004230
Synonyms: abnormal primitive erythroblast morphology; abnormal primitive erythrocyte morphology; abnormal primitive erythroid cell morphology; abnormal primitive red blood cell morphology
Parent terms: is a abnormal erythroid lineage cell morphology
Child terms with annotated genes: abnormal embryonic erythropoiesis (30)
